Organism: Homo sapiens
Source: PANTHER Pathway, Enrichment Map gene sets

Genes (181):
RHOA, CCR8, PLCE1, PLCZ1, CCL13, PRKACG, JUND, PRKCB, FPR3, COL20A1, ACTB, CCL22, CCL5, ITPR3, ROCK1, CCR10, CCR5, IKBKB, CAMK2D, IFNG, STAT3, CX3CL1, ITPR1, CASK, GNG10,
RELA, GRAP, GNA11, RAC1, GNG7, MYH2, ARPC2, CCR7, MYH8, CCL27, PLCD4, CCL2, ITGAL, CXCR4, PLCB4, COL6A3, MYH14, JUN, CXCR6, PREX1, MYO3A, MAPK3, CCR6, MYO3B, RAF1,
PF4V1, CCL4L2, CCL3, PIK3CA, GNB3, NFKB2, PLCD1, NRAS, COL6A2, CDC42, PAK4, ARPC5, COL12A1, RHOC, MYH4, MYH3, GNAI1, IL2, XCR1, IFNAR1, MYLK3, CCL11, CCL26, C5AR1, AKT2,
VWF, PRKCZ, PRKCE, MYLK, PRKACA, MYH9, ITGB7, CCL3L3, SOS1, CCR9, GNG3, GNG5, GNAO1, RAC2, ARPC5L, CCL21, AKT1, MYH13, CCR1, PIK3CB, JUNB, CXCR2, PRKACB, CCL18, PTK2B,
COL6A1, ADCY2, ITPR2, GNAQ, RHOG, SHC1, PLCG1, PAK3, MYH11, PDPK1, ACTA2, CAMK2A, CXCR5, PAK2, GNAI3, GNA14, ADCY6, FPR1, ACTG1, GNAI2, MYH7B, ARAF, GNG2, CX3CR1, PLCB1,
GNG4, CCL4, CXCL8, ARPC1A, ACTA1, PAK6, ACTC1, NFATC4, CCR2, GNG8, ARPC4, CCR3, NFATC1, PLCL1, JAK2, CXCR1, ITGB1, ACTBL2, ADCY5, PF4, LTB4R2, ARPC3, MYH10, CXCL10, CCR4,
NFAT5, PAK1, PLCG2, VAV1, CCL7, PLCB2, MYH1, PIK3CD, ACTG2, NFATC3, COL14A1, MYH7, MYH6, CCL8, PLCB3, GNG12, AKT3, NFATC2, MAPK1, CXCR3, RELB, CCRL2, PRKX, RRAS, CHUK,
ARPC1B, CCL20, KRAS, MYLK2, PIK3CG, PAK5

Pathway: Inflammation mediated by chemokine and cytokine signaling pathway
Identifier: P00031
